microRNA set: ADRB1
Species: Homo sapiens
Database: miEAA, miRTarBase mature

microRNAs (37):
- hsa-miR-141-5p
- hsa-miR-186-3p
- hsa-miR-188-5p
- hsa-miR-19a-3p
- hsa-miR-2113
- hsa-miR-3124-3p
- hsa-miR-3183
- hsa-miR-3909
- hsa-miR-3919
- hsa-miR-4287
- hsa-miR-431-5p
- hsa-miR-4330
- hsa-miR-4436b-5p
- hsa-miR-4469
- hsa-miR-4685-3p
- hsa-miR-4693-3p
- hsa-miR-4723-3p
- hsa-miR-4756-3p
- hsa-miR-5010-3p
- hsa-miR-5088-3p
- hsa-miR-548aj-5p
- hsa-miR-548f-5p
- hsa-miR-548g-5p
- hsa-miR-548p
- hsa-miR-548x-5p
- hsa-miR-6509-3p
- hsa-miR-651-3p
- hsa-miR-654-3p
- hsa-miR-6734-3p
- hsa-miR-6769b-3p
- hsa-miR-6777-3p
- hsa-miR-6826-3p
- hsa-miR-6852-3p
- hsa-miR-6866-3p
- hsa-miR-6867-3p
- hsa-miR-7111-3p
- hsa-miR-7113-3p
